Organism: Mus musculus (genes given as human orthologs)
Source: Harmonizome dataset JASPAR Predicted Mouse Transcription Factor Targets 2025
Set type: transcription factor
Association: target gene-transcription factor associations predicted using known transcription factor binding site motifs
Measurement: association by computational motif search

Genes (701):
SYCP3, VN1R5, PRAMEF7, PRL, KRTAP4-5, OR5P2, ZNF34, OR2AG2, H2AL3, OR5B3, SPOP, OR8K3, RNASE3, OR8G5, OR4C15, CSTA, CYP4F12, KRTAP4-3, DEFA6, MRGPRX1, SSX4B, SERPINA3, TRIM5, FBXW12, TAS2R14,
OR4A16, KLRB1, POTEA, OR14C36, FPR2, SUPT20HL2, KLK1, ALYREF, IFNA7, OR7G2, OR4X2, CCL21, SPATA31F1, CYP3A5, OR5H15, OR2T5, OR5AN1, OR2H1, VN1R4, PRSS2, ZNF429, OR10AG1, OR7G1, GAL3ST3, MAGEB6,
HSD3B1, LILRB5, CD300LF, CLDN34, MSANTD5, OR2D2, OR52N2, RDH16, SULT2A1, DSG1, SERPINB9, OR5T2, PHF11, PTGR2, LOC107987479, DNAH5, ZNF775, AADACL4, FTSJ1, SLC22A9, TES, H4C15, ZNF780A, NLRP9, MAGEA10,
CLEC4C, SIRPB1, SERPINB6, IFIT1B, CPA1, OR14A2, AHSP, RBMY1D, OR4F17, COG4, SF3B3, ADCK1, LYNX1, NR4A2, B3GNT5, OR8H3, ZNF233, EVX1, PCDHB5, SLC4A4, CES2, OR2A14, OR5P3, ZGLP1, KLRC1,
SLC38A1, OR8D2, AEBP2, OR2T35, CCR3, CES1, OR5T3, CYBB, COL4A6, UGT1A7, AUP1, SPMIP1, ERRFI1, PCDH9, KRTAP13-3, LIMS3, KRTAP10-11, LY6S, SCGB2A1, TEX13B, ACOT1, NECAB2, OBP2B, TAS2R10, ZAR1,
OR4C11, OR4C46, RTL8C, CRISP3, RPL29, CLEC2D, MED12, ZCCHC10, ONECUT2, ASB18, SH2D1B, CABLES1, OR5AL1, FCER2, CNGA2, XIRP2, ANKRD37, OR6N1, SPAM1, OR1N1, ART4, TMED9, CHIA, LRRTM4, NUCKS1,
SLC5A8, FAM240B, TAFA1, SCP2D1, LRRC69, KAT2A, PDE8B, PIGS, H2BC4, S100A6, SELENOS, OR5K3, MIURF, EDN3, NLRP1, RNF150, SPDYE21, LUC7L, CERS1, NOD2, HEATR4, NXF1, PLPP6, FAM187A, CLEC12A,
H2AB2, ZNF652, GFRAL, AVIL, ZNF845, MAGEC3, SERPINA1, HBE1, NPS, PRDM8, TMEM207, AGBL5, SGCG, OR10H2, REG1B, PPP1R1C, VBP1, JAKMIP1, BEX2, GAPDH, SP2, SERPINA9, CCR2, CLPS, AQP6,
MTMR2, OR5B12, CD200R1, EPS8L3, OR7E24, SCN10A, FILIP1L, SDR42E1, RDH5, FDFT1, TCL1B, PDCL3, CACNA1D, GSDMC, SLC2A10, SPIC, HAVCR1, EIF1AY, PTGDS, PARP16, ABCA12, HNF1A, PEX11G, ANKRD13A, CDC14A,
KCNH8, POU2AF1, MFSD11, BANP, DMTF1, TOP2A, RPP38, OR5D16, AHCY, ZMPSTE24, HOOK3, CA9, MAT2B, TMEM247, OR4C16, TMEM273, SRP54, TP53RK, OR5A2, OR5W2, NUDT21, B4GALT3, CD79B, MESP2, NIPAL2,
EEF1AKMT2, PCYOX1, HOXA5, PRKAR1B, DNAAF5, TINAGL1, DEFB132, LRRC19, TEX19, MAP3K7, DBH, OR5B2, MDH1B, RGS18, ODAPH, SALL3, HIGD1C, ZNF827, ANG, B3GNT8, DTWD2, CRIPTO3, ARHGAP28, RNASE12, MSTO1,
CPED1, IGSF6, UBE2L5, OR2W3, CCDC178, DMD, ZNF2, MRPS5, OR52N1, CRISPLD1, PIRT, DRGX, RAB13, CALB1, SERF1A, AKR1D1, SEMA5A, DNAJC3, PTP4A1, GRK5, OR52N5, PUS10, TRMT10C, OR2A25, SPIN2B,
CLU, PPP1R14A, SLC38A5, PCDHB3, ARHGAP36, SLC28A2, PLAU, CPA5, MRPS10, PDGFRA, NOSTRIN, RASSF3, CNGA1, ACAD8, EFR3B, GOLT1A, OR10W1, ADGB, IL6, SRRM2, BDNF, SLC9A5, ST6GALNAC6, FAM133B, SLC11A2,
ZFP1, SEPSECS, TMEM144, NUDT12, PPP1R3G, UNCX, DYNC1LI1, TAS2R46, GAPT, OR6C6, PRNP, MAGEB5, SNRPN, CLRN2, FAM222B, MST1R, TM9SF4, CRNN, OR2AJ1, OR4N5, OR5K4, SLC24A1, FGL1, ARHGEF16, TMEM72,
NR1H2, RFPL4AL1, CEACAM21, LRRC52, PRR7, SPINT4, GLTPD2, VMA21, OR7D4, DEFB4B, PEX12, HCFC2, METTL9, STK35, OR52E4, MLH3, RHOJ, CSTF2, CCDC141, VWA5A, KIF3C, WDR44, CDH17, MTLN, AQP9,
KCNA7, RFPL4B, CST3, PLN, KLK5, RHAG, PLG, ACE2, PLAAT3, INSC, NSFL1C, KYAT1, HUWE1, MELTF, ATP5MC2, UQCR10, PNN, DEFB105B, DRD3, VAMP3, JPH3, URB1, MOGS, OC90, SLC9C2,
FAIM, DHFR, MMRN1, CLEC9A, FGF6, PEDS1, DUT, DCP2, ATF7IP2, RSRC2, OR51C1, HHLA1, OR51E2, TRIM6-TRIM34, PPP1R3A, BMP10, EIF4E, PPP1R2B, OAZ1, WDR5B, TSEN2, SPATA13, KRT33A, AIMP2, GLIPR1L1,
MAGED4, PIK3C3, DCUN1D1, FAM50B, HOATZ, VRK3, UGT2A2, BCL2L15, DVL2, DIP2B, ATF6, LPCAT4, TCEAL7, GALNT18, KCNJ13, OR2L13, ASPM, ZG16B, VPS72, LGALS12, AMACR, TMPO, PMPCB, MGAT4C, ANKRD22,
RNGTT, ZNF697, OR5D3, AEBP1, TGM6, ZNF462, WDR35, NSDHL, TRAK2, TBCA, CETN2, COLQ, AOC1, MAPRE2, ACBD7, STOML3, SYCP2, MKI67, TMEM45A, SLC4A5, RASA4B, TAS1R2, SPATA9, RCOR1, PHF3,
PYCR2, DPM2, OR10X1, MUC6, FEZF2, DDX50, PM20D1, WNT10B, RPL39, BRF2, WDR11, OR11H4, KCNE4, MINDY4, ERBB3, DDX46, OR10D3, OR7A17, SNTG2, BLOC1S6, FAM9B, SLTM, SMIM44, TM9SF2, PRR23B,
GSDMA, UBL4A, EFEMP1, APOH, DYM, OR52W1, TTYH1, OAS1, EME2, MRPS34, PDE6G, OR6K2, PGBD1, PLPPR5, GNL3L, MSS51, ATP5MGL, OR4E1, PEF1, PNPLA8, CDH23, SEMG2, TUFM, ACBD5, PRC1,
NINJ2, XAB2, CCDC42, HSD17B3, ANKRD6, OR2AK2, PRKCQ, CYGB, PDCD10, RNASE13, CYLC2, CDKL2, EIF4A3, ALPP, ZC2HC1B, DYNLT1, ARRDC3, NFIB, OR4K15, CAPZA1, CHD4, OR6X1, MS4A6A, GLIPR1L2, CRYBB2,
MUSK, OR10A3, DPP4, PCGF1, PMCH, FKBP9, INTS11, CPTP, SLC25A45, OR2AP1, MSRB2, ITGB4, TMOD1, COPG1, TNFRSF11B, GSTM1, P2RY14, NEU4, SCGB3A1, NXT2, OR10C1, PFKFB4, GSTT2, CEP120, SLC7A8,
PI16, OR8D1, RHOD, SEC63, SUCLG1, MFF, IL1B, CACNB1, GPR143, DCP1B, CDCP2, KLHDC8B, FCGR2C, NUDT19, SCFD1, SCLT1, HMX3, CCL27, MSANTD7, IL36G, OR4B1, HSPA14, CDNF, MICU3, OR10Q1,
AKR1C1, SP8, MMP3, TARBP2, CPA4, PLP2, SYT3, OR4S2, TMEM177, CRYBG2, NEFL, OR8B12, AURKAIP1, PEAK1, OR1A2, TGM4, SLC24A5, UBE2V2, COX5B, DNAH7, TEDDM1, LRRC55, CYP2A7, CUEDC2, OR5I1,
PGLYRP2, STX7, IRGM, RUBCNL, ILKAP, BFSP2, SAA4, NXF2, RPLP1, PDE4D, ANGPTL8, IFFO2, VIM, IRF9, LSAMP, SCN7A, HMCN2, SERINC2, SYTL3, ADGRF1, UBA1, TIE1, CCDC78, TFF3, PFN3,
ABCC12, GRXCR2, CFAP54, PITRM1, CYP4F8, OR8G3, ASB12, MPP4, TUBB2B, ZNF180, USP18, ANP32A, SERPINB3, TCP10L, UNC93A, ALOX15B, ETV3L, TNFRSF10D, CEP131, STON1-GTF2A1L, TOPORS, ITIH3, OR2J2, POMGNT2, DLL3,
GALNT11, GAD1, CD1D, NAA20, SCT, WDR73, NOX3, JAM2, KLF1, MTMR6, PZP, LRRC14, NPR2, CTDSPL2, CCDC187, BBS5, BCL11B, AWAT2, SBSN, TRAF3, DNPEP, AGBL3, ETS2, UBL5, ADIG,
CD300C

Gene set: Isl1
ISL LIM homeobox 1. This gene encodes a member of the LIM/homeodomain family of transcription factors. The encoded protein binds to the enhancer region of the insulin gene, among others, and may play an important role in regulating insulin gene expression. The encoded protein is central to the development of pancreatic cell lineages and may also be required for motor neuron generation. Mutations in this gene have been associated with maturity-onset diabetes of the young. [provided by RefSeq, Jul 2008] (NCBI Entrez Gene Database, 3670)
Link: https://ncbi.nlm.nih.gov/gene/16392
